Set: Uniparental disomy of 6
Species: Homo sapiens
Database: Enrichr library Rare Diseases GeneRIF Gene Lists
Set type: genes associated with a disease
Resource: https://www.ncbi.nlm.nih.gov/gene/about-generif

Genes (56):
ANOS1, ARID1A, ASXL1, ATP10A, CBL, CBLB, CCNE1, CDKN1C, CYFIP1, DNAH11, EGFR, FADD, GH1, GNAS, H1-2, H1-3, H1-4, H1-5, H19, HMGA2, HMGCL, HYMAI, IDH1, IDH2, IFT140,
IGF2, INSL3, IRF5, IRF8, KCNJ11, KCNQ1OT1, KDM1A, KMT2A, KRAS, LMNA, MAP3K14, MAX, MEG3, MLC1, MSH6, NDN, NIPA1, NIPA2, NTRK1, PLAGL1, POLA1, POU2F2, PTPRD, SPAG6, TET2,
TET3, TRAF3, TUBGCP5, TULP1, UBE3A, WT1
